# GOBP_REGULATION_OF_ADENOSINE_RECEPTOR_SIGNALING_PATHWAY

Organism: Mus musculus
Source: MSigDB 2026.2.Mm, GO biological process

regulation of adenosine receptor signaling pathway

Members (5):
- Necab2 (N-terminal EF-hand calcium binding protein 2)
- Adam17 (a disintegrin and metallopeptidase domain 17)
- Cntn2 (contactin 2)
- Acp3 (acid phosphatase 3)
- Ada (adenosine deaminase)

Exact source: GO:0060167
